Organism: Homo sapiens
Source: Enrichr library Elsevier Pathway Collection
Set type: genes taking part in a curated pathway
Resource: http://www.transgene.ru/disease-pathways/

Genes (58):
AKT1 BCL10 BCL2 BTK CARD11 CASP8 CASP9 CCL19 CCL2 CCL21 CCL5 CCR2 CCR5 CCR7 CD209 CD28 CD40 CD40LG CD79A CD79B CD86 CDC42 CDKN2A CXCL12 CXCR4
FADD FAS FOXP1 ICOS ICOSLG IRAK1 IRAK4 IRF4 ITPR1 LCK LYN MALT1 MAP3K7 MCL1 MYC MYD88 NFKBIA PAK1 PDPK1 PLCB1 PLCG2 PRKCB PTK2B RAC1 RAF1
SRC SYK TLR1 TLR2 TLR6 TNFAIP3 TP53 TRAF6

Gene list: Mucosa-Associated Lymphoid Tissue (MALT) Lymphoma
